Organism: Candida albicans SC5314
Source: Candida Genome Database phenotype annotations

Genes whose perturbation gives this phenotype (1):
- DEF1 (Def1p): null, homozygous diploid, classical genetics, adapts to citrate as a carbon source more readily than does wild type PMID:40497710

Phenotype: utilization of carbon source: increased (sodium citrate)
Parent terms: is a utilization of carbon source: increased
